Organism: Mus musculus
Source: Alliance of Genome Resources disease annotations
Evidence codes: IEA electronic annotation

Associated genes (35):
- Ace (angiotensin I converting enzyme): implicated via orthology, IEA based on ACE (Hsa)
- Agt (angiotensinogen): marker via orthology, IEA based on Agt (Rno)
- Agtr1a (angiotensin II receptor, type 1a): implicated via orthology, IEA based on Agtr1a (Rno)
- Casp8 (caspase 8): marker via orthology, IEA based on Casp8 (Rno)
- Ccl12 (C-C motif chemokine ligand 12): marker via orthology, IEA based on CCL2 (Hsa)
- Ccl2 (C-C motif chemokine ligand 2): marker via orthology, IEA based on CCL2 (Hsa)
- Ccl3 (C-C motif chemokine ligand 3): marker via orthology, IEA based on Ccl3 (Rno)
- Ccnd2 (cyclin D2): marker via orthology, IEA based on Ccnd2 (Rno)
- Cfl1 (cofilin 1, non-muscle): marker via orthology, IEA based on Cfl1 (Rno)
- Col1a1 (collagen, type I, alpha 1): marker via orthology, IEA based on Col1a1 (Rno)
- Cxcr2 (C-X-C motif chemokine receptor 2): implicated via orthology, IEA based on Cxcr2 (Rno)
- Edn1 (endothelin 1): marker via orthology, IEA based on Edn1 (Rno)
- Foxc2 (forkhead box C2): implicated via orthology, IEA based on FOXC2 (Hsa)
- Hp (haptoglobin): marker via orthology, IEA based on Hp (Rno)
- Icam1 (intercellular adhesion molecule 1): implicated via orthology, IEA based on Icam1 (Rno)
- Ifng (interferon gamma): marker via orthology, IEA based on IFNG (Hsa)
- Il4 (interleukin 4): marker via orthology, IEA based on Il4 (Rno)
- Itga4 (integrin alpha 4): implicated via orthology, IEA based on Itga4 (Rno)
- Itgal (integrin alpha L): implicated via orthology, IEA based on Itgal (Rno)
- Itgb2 (integrin beta 2): implicated via orthology, IEA based on Itgb2 (Rno)
- Mmp2 (matrix metallopeptidase 2): implicated via orthology, IEA based on Mmp2 (Rno)
- Nos3 (nitric oxide synthase 3, endothelial cell): implicated via orthology, IEA based on NOS3 (Hsa)
- Nppb (natriuretic peptide type B): implicated via orthology, IEA based on Nppb (Rno)
- Parp1 (poly (ADP-ribose) polymerase family, member 1): implicated via orthology, IEA based on PARP1 (Hsa)
- Postn (periostin, osteoblast specific factor): marker via orthology, IEA based on Postn (Rno)
- Ppara (peroxisome proliferator activated receptor alpha): implicated via orthology, IEA based on Ppara (Rno)
- Ptk2 (PTK2 protein tyrosine kinase 2): implicated via orthology, IEA based on Ptk2 (Rno)
- Ptk2b (PTK2 protein tyrosine kinase 2 beta): implicated via orthology, IEA based on Ptk2b (Rno)
- Rag1 (recombination activating 1): implicated via orthology, IEA based on Rag1 (Rno)
- Serpinb7 (serine (or cysteine) peptidase inhibitor, clade B, member 7): marker via orthology, IEA based on Serpinb7 (Rno)
- Shc1 (src homology 2 domain-containing transforming protein C1): implicated via orthology, IEA based on Shc1 (Rno)
- Sirt6 (sirtuin 6): marker via orthology, IEA based on SIRT6 (Hsa)
- Smad6 (SMAD family member 6): marker via orthology, IEA based on Smad6 (Rno)
- Smad7 (SMAD family member 7): marker via orthology, IEA based on Smad7 (Rno)
- Snrpd1 (small nuclear ribonucleoprotein D1): implicated via orthology, IEA based on SNRPD1 (Hsa), Snrpd1 (Rno)

Further genes annotated to more specific terms (251):
A2m, Abca1, Ackr1, Acsm3, Actn1, Actn2, Actn3, Actn4, Actr3, Add1, Add2, Adm, Ager, Agtr1b, Agtr2, Aif1, Alox15, Alox5ap, Ambp, Angpt2, Anln, Anxa5, Apoa1, Apoc3, Apoe,
Apol10a, Apol10b, Apol11a, Apol11b, Apol7a, Apol7b, Apol7c, Apol7e, Apol8, Apol9a, Apol9b, Axl, B2m, B4galt1, Bax, Bcl2, Bdkrb1, Bmp7, C1qa, C3, C6, Calca, Casp9, Ccl1, Ccl11,
Ccl17, Ccl20, Ccl4, Ccl5, Ccl7, Ccn2, Ccr5, Ccr6, Cd14, Cd163, Cd2ap, Cd40, Cd40lg, Cd59a, Cd59b, Cd80, Cdk2, Cdkn1a, Cdkn1b, Cfb, Cfh, Cfhr4, Cfi, Chga, Clu,
Cmas, Cndp1, Col4a3, Col4a4, Col4a5, Crb2, Crp, Csf1, Csf1r, Ctla4, Cx3cl1, Cx3cr1, Cxcl12, Cxcr1, Cyb5a, Dgke, Dusp1, Egf, Ep300, F2, F5, Fabp1, Fan1, Fas, Fbn1,
Fcgr2b, Fcgr3, Fcgr4, Fgfr1, Fn1, Fos, Gadd45g, Gas6, Gdnf, Gja5, H2-Aa, H2-Ab1, H2-Eb1, H2-Eb2, Havcr1, Hbegf, Hr, Hspb1, Igf1r, Il10, Il13, Il17a, Il18, Il1a, Il1b,
Il1rn, Il3, Inf2, Itga3, Itga8, Itgam, Itgb1, Itgb3, Jund, Klkb1, Lcn2, Lgals1, Lipc, Lpl, Lrp2, Lrpap1, Ltbp1, Ltc4s, Magi2, Map3k5, Mapk14, Mapk8, Mbl2, Mif, Mir193a,
Mir20a, Mme, Mmp12, Mmp14, Mmp1a, Mmp3, Mmp9, Mpo, Mpv17, Ms4a1, Mthfr, Mtor, Mtr, Muc20, Myh9, Myo1e, Myo9a, Myoc, Nfe2l2, Ngf, Nos2, Nphs1, Nphs2, Npnt, Nppa,
Nqo1, Nr3c1, Nr4a1, Otub1, Pax2, Pdcd1, Pde5a, Pdgfb, Pdgfd, Pf4, Pfn1, Pgf, Pias1, Pla2g7, Plce1, Plekha7, Pparg, Ppp3ca, Ppp3cb, Prf1, Ptafr, Ptger2, Ptger3, Ptgs1, Ptpru,
Rap1gap, Rapgef1, Rbp4, Retn, Rgs2, Rhoa, Rnls, Scgb1a1, Sele, Sell, Selp, Serpine1, Shh, Slit2, Smad1, Snrpe, Sox18, Sparc, Spp1, Spry2, Srgap1, Stat4, Stat6, Syk, Tbxas1,
Tgfbr2, Timd2, Timd5, Timd6, Tlr1, Tlr9, Tmem63c, Tnf, Tnfaip2, Tnfrsf11b, Tnfrsf1a, Tnfrsf1b, Tnfsf13b, Tnfsf14, Tpo, Trf, Trim8, Trpc6, Tslp, Vcam1, Vegfa, Vldlr, Vwf, Was, Xcl1,
Xdh

Disease: nephritis
A kidney disease that is characterized by an inflammation of the kidneys.
Identifier: DOID:10952
Synonyms: nephritides
Parent terms: is a kidney disease; is a Inflammation
Child terms with annotated genes: lupus nephritis (36); interstitial nephritis (25); Alport syndrome (8); pyelitis (16); glomerulonephritis (249)
